Organism: Homo sapiens
Source: miEAA, miRTarBase mature

microRNAs (23):
hsa-let-7a-5p, hsa-let-7b-5p, hsa-let-7c-5p, hsa-let-7d-5p, hsa-let-7e-5p, hsa-let-7f-5p, hsa-let-7g-5p, hsa-let-7i-5p, hsa-miR-17-5p, hsa-miR-185-5p, hsa-miR-196a-5p, hsa-miR-196b-5p, hsa-miR-4254, hsa-miR-4306, hsa-miR-4458, hsa-miR-4500, hsa-miR-4644, hsa-miR-4662a-3p, hsa-miR-4789-5p, hsa-miR-490-3p, hsa-miR-5192, hsa-miR-619-3p, hsa-miR-98-5p

microRNA set: SUOX
